Organism: Rattus norvegicus
Source: Rat Genome Database disease ontology annotations
Evidence codes: ISO sequence orthology

Genes annotated directly (1):
- Tsc2 (TSC complex subunit 2): ISO from ClinVar PMID:10205261

Disease: Cardiac Rhabdomyoma
This is a well circumscribed benign tumor arising from cardiac muscle. It usually affects children and may be present in the fetus.
Identifier: DOID:9006426
Synonyms: heart rhabdomyoma
Parent terms: is a cardiovascular organ benign neoplasm; is a Rhabdomyoma; is a Heart Neoplasms
